Organism: Rattus norvegicus
Source: Gene Ontology annotations
Aspect: molecular function
Evidence codes: IBA biological aspect of ancestor; IEA electronic annotation; ISO sequence orthology; ISS sequence or structural similarity; TAS traceable author statement

Genes annotated directly (12):
- Ackr2: enables, IBA; ISO
- Ccr1: enables, IEA; ISO
- Ccr1l1: enables, IEA; IBA
- Ccr4: enables, TAS PMID:10811868; IEA; ISO
- Ccr5: enables, TAS PMID:12403770; IEA; ISS; IBA; 1 more
- Ccr7: enables, IEA; ISO
- Cxcr3: enables, IBA; IEA; ISO
- Cxcr4: enables, TAS PMID:12431218; IBA
- Gpr75: enables, IBA; IEA; ISO
- Mas1: enables, ISS; ISO
- Mrgprx1 (MAS related GPR family member X1): enables, ISS; ISO
- Mrgprx2 (MAS related GPR family member X2): enables, ISO

Genes annotated directly: enables, IEA; IBA; ISO (6):
- Ccr10
- Ccr2
- Ccr3
- Ccr6
- Ccr8
- Ccr9

Genes annotated directly: enables, IBA (6):
Ackr3 Ccrl2 Cx3cr1 Cxcr1 Cxcr2 Cxcr5

GO term: C-C chemokine receptor activity
Combining with a C-C chemokine and transmitting the signal from one side of the membrane to the other to initiate a change in cell activity. C-C chemokines do not have an amino acid between the first two cysteines of the characteristic four-cysteine motif.
Identifier: GO:0016493
Parent terms: is a chemokine receptor activity
Child terms with annotated genes: C-C motif chemokine 19 receptor activity (1); C-C motif chemokine 21 receptor activity (1)
